# Raver2

Organism: Mus musculus
Source: miEAA, miRTarBase mature

microRNAs (2):
- mmu-miR-124-3p
- mmu-miR-190a-5p
